# apicolateral plasma membrane

Organism: Mus musculus
Source: Gene Ontology annotations
Aspect: cellular component
Evidence codes: IBA biological aspect of ancestor; IDA direct assay; IEA electronic annotation; ISO sequence orthology; ISS sequence or structural similarity

The apical end of the lateral plasma membrane of epithelial cells.

Genes annotated directly (23):
- Mtcl1 (microtubule crosslinking factor 1): is active in, IBA | located in, IDA PMID:23902687
- Crb2 (crumbs family member 2): located in, IDA PMID:26404741
- Cdh2 (cadherin 2): located in, IDA PMID:29211732; IDA (part of ependymal cell; part of brain ventricle) PMID:29211732
- Prickle2 (prickle planar cell polarity protein 2): located in, IDA (part of sensory hair cell; part of saccule) PMID:17376975; IDA (part of sensory hair cell; part of utricle) PMID:17376975
- Slc28a2 (solute carrier family 28 (sodium-coupled nucleoside transporter), member 2): located in, ISS; IEA; ISO
- Ctnnd1 (catenin delta 1): located in, IDA PMID:26404741
- Cldn7 (claudin 7): located in, IDA PMID:9892664
- Krt8 (keratin 8): located in, IDA PMID:25232867
- Tmem114 (transmembrane protein 114): located in, IDA PMID:21689651
- Eppk1 (epiplakin 1): located in, IDA PMID:25232867; IEA
- Ocln (occludin): located in, IDA (part of metanephros) PMID:16520537
- Cldn3 (claudin 3): located in, IDA (part of bile canaliculus; part of liver) PMID:9892664
- Cxadr (coxsackie virus and adenovirus receptor): located in, ISS; ISO
- Cldn8 (claudin 8): located in, IDA (part of distal tubule; part of kidney; part of proximal tubule) PMID:9892664
- Cldn4 (claudin 4): located in, IDA (part of distal tubule; part of kidney; part of proximal tubule) PMID:9892664; ISO; IEA
- Mpdz (multiple PDZ domain crumbs cell polarity complex component): located in, IEA; ISO
- Krt19 (keratin 19): located in, IDA PMID:25232867
- Cldn6 (claudin 6): located in, IDA PMID:9892664
- Ctnnb1 (catenin beta 1): located in, IDA PMID:29211732; IDA (part of ependymal cell; part of brain ventricle) PMID:29211732
- Palm (paralemmin): located in, IEA; ISO
- Tjp1 (tight junction protein 1): located in, IDA (part of epithelial cell; part of metanephros) PMID:16520537
- Fzd6 (frizzled class receptor 6): located in, IDA (part of sensory hair cell; part of saccule) PMID:17376975; IDA (part of sensory hair cell; part of utricle) PMID:17376975
- Cldn5 (claudin 5): located in, IEA; ISO

Genes annotated directly: located in, ISO (6):
Jup Rasgrf1 Sbp Sbpl Slc28a2b Thbd

Identifier: GO:0016327
Synonyms: apical lateral plasma membrane
Parent terms: is a plasma membrane region
